wholly anteriorized tadpole
Xenopus laevis, Xenbase phenotype annotations

A wholly anteriorized tadpole.

Identifier: XPO:0141412

Genes whose perturbation gives this phenotype (4):
- bmpr1a.L (bone morphogenetic protein receptor type 1A L homeolog): morpholino injection PMID:26780949
- bmpr1a.S (bone morphogenetic protein receptor type 1A S homeolog): morpholino injection PMID:26780949
- bmpr1b.L (bone morphogenetic protein receptor type 1B L homeolog): morpholino injection PMID:26780949
- bmpr1b.S (bone morphogenetic protein receptor type 1B S homeolog): morpholino injection PMID:26780949
